# regulation of apoptosis involved in tissue homeostasis

Organism: Homo sapiens
Source: Gene Ontology annotations
Aspect: biological process
Evidence codes: IDA direct assay; IEA electronic annotation

Any process that modulates the occurrence or rate of cell death by apoptosis that results in the maintenance of the steady-state number of cells within a tissue.

Genes annotated directly (2):
- PRDX5 (peroxiredoxin 5): involved in, IDA PMID:15276323
- XIAP (X-linked inhibitor of apoptosis): involved in, IEA

Identifier: GO:0060785
Parent terms: is a regulation of apoptotic process; part of homeostasis of number of cells within a tissue
